Structure: ADFR
Species: Caenorhabditis elegans
Database: Alliance of Genome Resources curated wild-type expression
Description: Amphid neuron, prob. chemosensory
Identifier: WBbt:0003999
Parent terms: is a lateral ganglion right neuron; is a ADF; is a head neuron; is a embryonic cell; part of amphid right sensillum

Genes expressed here (117):
- ttx-7 (Inositol monophosphatase ttx-7): (Nematoda Life Stage, in situ reporter) PMID:17158747
- osm-6 (Intraflagellar transport protein 52 C-terminal domain-containing protein): (Nematoda Life Stage, in situ reporter) PMID:9475731
- tph-1 (Biopterin-dependent aromatic amino acid hydroxylase family profile domain-containing protein): (Nematoda Life Stage, in situ reporter) PMID:33378642; (Nematoda Life Stage, in situ reporter) PMID:20739712; 8 more
- K07C11.10 (BBSome-interacting protein 1): (Nematoda Life Stage, in situ reporter) PMID:15693946
- tba-9 (Tubulin alpha chain): (Nematoda Life Stage, in situ reporter) PMID:20421600
- ceh-44 (Homeobox protein cut-like ceh-44): (L4 larva Ce, expression assay) PMID:32814896
- srb-6 (Serpentine receptor class beta-6): (Nematoda Life Stage, in situ reporter) PMID:33378642; (Nematoda Life Stage, in situ reporter) PMID:7585938
- osm-9 (Ion transport domain-containing protein): (Nematoda Life Stage, in situ reporter) PMID:9334401
- srt-68 (Serpentine Receptor, class T): (Nematoda Life Stage, in situ reporter) PMID:29293491
- syg-1 (Ig-like domain-containing protein;Synaptogenesis protein syg-1): (Nematoda Life Stage, in situ reporter) PMID:19341471
- csk-1 (Serine-threonine/tyrosine-protein kinase catalytic domain-containing protein;Tyrosine-protein kinase csk-1): (Nematoda Life Stage, in situ reporter) PMID:12527374
- dylt-1 (DYnein Light chain (Tctex type)): (Nematoda Life Stage, in situ reporter) PMID:21695221
- pdfr-1 (Calcitonin receptor-like protein 1): (Nematoda Life Stage, in situ reporter) PMID:33378642
- ceh-74 (Homeobox domain-containing protein): (L4 larva Ce, in situ reporter) PMID:32814896
- tmc-1 (Transmembrane channel-like protein 1): (Nematoda Life Stage, in situ reporter) PMID:23364694
- srsx-29 (G-protein coupled receptors family 1 profile domain-containing protein): (Nematoda Life Stage, in situ reporter) PMID:29293491
- npr-2 (G-protein coupled receptors family 1 profile domain-containing protein): (Nematoda Life Stage, in situ reporter) PMID:25527285
- gpa-13 (Guanine nucleotide-binding protein alpha-13 subunit): (Nematoda Life Stage, in situ reporter) PMID:33378642; (Nematoda Life Stage, in situ reporter) PMID:10192394
- che-3 (Cytoplasmic dynein 2 heavy chain 1): (Nematoda Life Stage, in situ reporter) PMID:10790327
- elpc-1 (Elongator complex protein 1): (Nematoda Life Stage, in situ reporter) PMID:19593383
- cat-4 (GTP cyclohydrolase 1): (Nematoda Life Stage, in situ reporter) PMID:12135927
- hlh-3 (Helix-loop-helix protein 3): (Nematoda Life Stage, expression assay) PMID:29553368
- ceh-9 (Homeobox protein ceh-9): (L4 larva Ce, in situ reporter) PMID:32814896; (Nematoda Life Stage, in situ reporter) PMID:33378642
- egl-30 (Guanine nucleotide-binding protein subunit alpha): (Nematoda Life Stage, in situ reporter) PMID:23325232
- ceh-58 (Homeobox domain-containing protein): (L4 larva Ce, expression assay) PMID:32814896
- gpa-3 (Guanine nucleotide-binding protein alpha-3 subunit): (Nematoda Life Stage, in situ reporter) PMID:9055081; (Nematoda Life Stage, in situ reporter) PMID:33378642
- tax-6 (Serine/threonine-protein phosphatase 2B catalytic subunit): (Nematoda Life Stage, in situ reporter) PMID:11879652
- ceh-48 (One cut domain family member): (L4 larva Ce, in situ reporter) PMID:32814896
- odr-4 (Odorant response abnormal protein 4): (Nematoda Life Stage, in situ reporter) PMID:9590179; (Nematoda Life Stage, in situ reporter) PMID:24603482
- npr-5 (G-protein coupled receptors family 1 profile domain-containing protein): (Nematoda Life Stage, in situ reporter) PMID:19356718
- ntr-1 (G-protein coupled receptors family 1 profile domain-containing protein;Nematocin receptor 1): (Nematoda Life Stage, in situ reporter) PMID:23112336; (Nematoda Life Stage, in situ reporter) PMID:23112335
- dkf-1 (Serine/threonine-protein kinase dkf-1): (Nematoda Life Stage, in situ reporter) PMID:16613841
- daf-2 (Insulin-like receptor subunit beta;Protein kinase domain-containing protein;receptor protein-tyrosine kinase): (Nematoda Life Stage, in situ reporter) PMID:24727120
- mps-1 (MiRP K channel accessory Subunit): (Nematoda Life Stage, in situ reporter) PMID:12533541
- elc-2 (Elongin-C): (Nematoda Life Stage, in situ reporter) PMID:29241538
- arrd-4 (Arrestin C-terminal-like domain-containing protein): (Nematoda Life Stage, in situ reporter) PMID:33378642
- glb-5 (Globin domain-containing protein): (Nematoda Life Stage, in situ reporter) PMID:19285466
- egl-43 (Zinc finger protein egl-43): (Nematoda Life Stage, immunohistochemistry) PMID:10049362
- ceh-39 (Homeobox protein ceh-39): (L4 larva Ce, in situ reporter) PMID:32814896
- lag-1 (Suppressor of hairless protein homolog): (adult Ce, in situ reporter) PMID:34232959; (L2 larva Ce, in situ reporter) PMID:34232959; 3 more
- pnc-1 (nicotinamidase): (Nematoda Life Stage, in situ reporter) PMID:24753121
- sul-2 (Sulfatase N-terminal domain-containing protein): (Nematoda Life Stage, in situ reporter) PMID:33397961
- lite-1 (High-energy light unresponsive protein 1): (Nematoda Life Stage, in situ reporter) PMID:25640076
- srx-12 (G-protein coupled receptors family 1 profile domain-containing protein): (Nematoda Life Stage, in situ reporter) PMID:29293491
- nhr-67 (Nuclear hormone receptor family member nhr-67): (Nematoda Life Stage, in situ reporter) PMID:19641012
- lin-41 (Protein lin-41): (Nematoda Life Stage, expression assay) PMID:35622497
- bas-1 (Aromatic-L-amino-acid decarboxylase): (Nematoda Life Stage, in situ reporter) PMID:33378642; (Nematoda Life Stage, in situ reporter) PMID:15287963
- dyf-11 (TRAF3-interacting protein 1): (Nematoda Life Stage, in situ reporter) PMID:15693946
- flp-21 (GLGPRPLRF-amide): (Nematoda Life Stage, in situ reporter) PMID:28143932; (Nematoda Life Stage, in situ reporter) PMID:19349961
- R102.2 (DUF4440 domain-containing protein): (Nematoda Life Stage, in situ reporter) PMID:15693946
- kvs-1 (BTB domain-containing protein): (Nematoda Life Stage, in situ reporter) PMID:12533541
- daf-25 (Dauer abnormal formation protein 25): (Nematoda Life Stage, in situ reporter) PMID:21124868
- inx-19 (Innexin-19): (Nematoda Life Stage, in situ reporter) PMID:17512411; (Nematoda Life Stage, in situ reporter) PMID:23093425
- lin-11 (Protein lin-11): (Nematoda Life Stage, in situ reporter) PMID:9482795; (Nematoda Life Stage, in situ reporter) PMID:26705699; 4 more
- ceh-19 (Homeobox protein ceh-19): (L4 larva Ce, in situ reporter) PMID:32814896; (Nematoda Life Stage, in situ reporter) PMID:23315936
- flp-12 (FMRF-Like Peptide): (Nematoda Life Stage, in situ reporter) PMID:33378642
- odr-8 (Ufm1-specific protease): (Nematoda Life Stage, in situ reporter) PMID:24603482
- odr-3 (Guanine nucleotide-binding protein alpha-17 subunit): (Nematoda Life Stage, immunohistochemistry) PMID:9459442; (Nematoda Life Stage, immunohistochemistry) PMID:15342507; 1 more
- cho-1 (High-affinity choline transporter 1): (Nematoda Life Stage, in situ reporter) PMID:26705699; (Nematoda Life Stage, in situ reporter) PMID:33378642
- nlp-3 (Neuropeptide-Like Protein): (Nematoda Life Stage, in situ reporter) PMID:11717458; (Nematoda Life Stage, in situ reporter) PMID:30677018
- nhr-36 (Nuclear hormone receptor E75): (Nematoda Life Stage, in situ reporter) PMID:15620651
- src-1 (Tyrosine protein-kinase src-1): (Nematoda Life Stage, in situ reporter) PMID:12527374
- ins-7 (Insulin-like peptide 7;putative insulin-like peptide beta-type 4): (Nematoda Life Stage, in situ reporter) PMID:23395381
- nphp-1 (Nephrocystin-1-like protein): (Nematoda Life Stage, in situ reporter) PMID:15693946
- ceh-38 (Homeobox protein ceh-38;One cut domain family member): (L4 larva Ce, in situ reporter) PMID:32814896
- mps-3 (MiRP K channel accessory Subunit): (Nematoda Life Stage, in situ reporter) PMID:15799965
- mapk-15 (Mitogen-activated protein kinase 15): (Nematoda Life Stage, in situ reporter) PMID:28745435; (Nematoda Life Stage, in situ reporter) PMID:29301909
- elpc-3 (Elongator complex protein 3): (Nematoda Life Stage, in situ reporter) PMID:19593383
- srxa-1 (G_PROTEIN_RECEP_F1_2 domain-containing protein): (Nematoda Life Stage, in situ reporter) PMID:29293491
- lin-29 (C2H2-type domain-containing protein;Zinc finger transcription factor lin-29): (adult Ce, expression assay) PMID:30599092; (L4 larva Ce, expression assay) PMID:30599092
- ceh-41 (Homeobox domain-containing protein): (L4 larva Ce, in situ reporter) PMID:32814896
- lgc-56 (Ligand-Gated ion Channel;Ligand-gated ion channel 50): (Nematoda Life Stage, in situ reporter) PMID:33378642
- ceh-23 (Homeobox protein ceh-23): (L4 larva Ce, expression assay) PMID:32814896
- lst-1 (Lateral signaling target 1 protein): (Nematoda Life Stage, in situ reporter) PMID:18629017
- ceh-21 (Homeobox protein ceh-21): (L4 larva Ce, in situ reporter) PMID:32814896
- dop-6 (G-protein coupled receptors family 1 profile domain-containing protein): (Nematoda Life Stage, in situ reporter) PMID:33378642; (Nematoda Life Stage, in situ reporter) PMID:27984591
- nphp-4 (uncharacterized protein): (Nematoda Life Stage, in situ reporter) PMID:15693946
- osm-3 (Osmotic avoidance abnormal protein 3): (Nematoda Life Stage, in situ reporter) PMID:7714894
- C33A12.4 (TFIP11): (Nematoda Life Stage, in situ reporter) PMID:15693946
- flp-34 (FMRF-Like Peptide): (Nematoda Life Stage, in situ reporter) PMID:32576621
- srsx-28 (G-protein coupled receptors family 1 profile domain-containing protein): (Nematoda Life Stage, in situ reporter) PMID:29293491
- cank-26 (Cilia- and flagella-associated protein 157): (Nematoda Life Stage, in situ reporter) PMID:15693946
- mgl-3 (G-protein coupled receptors family 3 profile domain-containing protein): (Nematoda Life Stage, in situ reporter) PMID:33378642; (Nematoda Life Stage, in situ reporter) PMID:18680713
- ceh-57 (Homeobox domain-containing protein): (L4 larva Ce, in situ reporter) PMID:32814896
- ntr-2 (Nematocin receptor 2): (Nematoda Life Stage, in situ reporter) PMID:23112335
- gpa-10 (Guanine nucleotide-binding protein alpha-10 subunit): (Nematoda Life Stage, in situ reporter) PMID:10192394
- nmur-1 (G-protein coupled receptors family 1 profile domain-containing protein): (Nematoda Life Stage, in situ reporter) PMID:32350283
- unc-17 (Vesicular acetylcholine transporter unc-17): (Nematoda Life Stage, in situ reporter) PMID:26705699
- nlp-7 (Neuropeptide-like protein 7): (Nematoda Life Stage, in situ reporter) PMID:15620651
- ncs-1 (Neuronal calcium sensor 1): (Nematoda Life Stage, in situ reporter) PMID:11343658
- mab-3 (Protein male abnormal 3): (L4 larva Ce, expression assay) PMID:30599092; (Nematoda Life Stage, in situ reporter) PMID:11003845; 1 more
- snf-5 (Sodium-dependent transporter snf-5): (Nematoda Life Stage, in situ reporter) PMID:23580723
- nsy-7 (Transcription factor nsy-7): (L4 larva Ce, in situ reporter) PMID:32814896
- cat-1 (Major facilitator superfamily (MFS) profile domain-containing protein): (Nematoda Life Stage, immunohistochemistry) PMID:9870940
- mps-2 (MiRP K channel accessory Subunit): (Nematoda Life Stage, in situ reporter) PMID:15799965
- ceh-89 (Homeodomain-only protein): (L4 larva Ce, expression assay) PMID:32814896
- qdpr-1 (Dihydropteridine reductase): (Nematoda Life Stage, in situ reporter) PMID:25808955
- die-1 (C2H2-type domain-containing protein): (Nematoda Life Stage, in situ reporter) PMID:15306811
- srt-70 (Serpentine Receptor, class T): (Nematoda Life Stage, in situ reporter) PMID:29293491
- che-7 (Innexin): (Nematoda Life Stage, in situ reporter) PMID:19621339
- vhl-1 (von Hippel-Lindau tumor suppressor homolog): (Nematoda Life Stage, in situ reporter) PMID:29241538
- ceh-82 (Homeobox domain-containing protein): (L4 larva Ce, in situ reporter) PMID:32814896
- zfh-2 (Zinc Finger and Homeobox;Zinc finger homeobox protein 4;Zinc finger protein): (L4 larva Ce, expression assay) PMID:32814896
- Y55D5A.1 (Mediator complex subunit 8): (Nematoda Life Stage, in situ reporter) PMID:15693946
- mod-5 (Transporter): (Nematoda Life Stage, in situ reporter) PMID:21677178
- xbx-9 (XK-related protein): (L3 larva Ce, in situ reporter) PMID:29301909
- srd-15 (G-protein coupled receptors family 1 profile domain-containing protein): (Nematoda Life Stage, in situ reporter) PMID:29293491
- ocr-2 (Ion transport domain-containing protein): (Nematoda Life Stage, in situ reporter) PMID:15673683; (Nematoda Life Stage, in situ reporter) PMID:12160748
- srd-1 (Serpentine receptor class delta-1): (Nematoda Life Stage, in situ reporter) PMID:30792215; (Nematoda Life Stage, in situ reporter) PMID:7585938
- ceh-30 (Homeobox protein ceh-30): (L4 larva Ce, in situ reporter) PMID:32814896
- srh-142 (Serpentine Receptor, class H): (Nematoda Life Stage, in situ reporter) PMID:29293491; (Nematoda Life Stage, in situ reporter) PMID:25594177
- ceh-100 (Homeobox domain-containing protein): (L4 larva Ce, expression assay) PMID:32814896
- gpa-18 (G Protein, Alpha subunit): (Nematoda Life Stage, in situ reporter) PMID:33378642
- ceh-88 (Homeobox domain-containing protein): (L4 larva Ce, in situ reporter) PMID:32814896
- dyf-3 (Clusterin-associated protein 1 homolog): (Nematoda Life Stage, in situ reporter) PMID:15713455
- aho-3 (Alpha/beta hydrolase domain-containing protein aho-3): (Nematoda Life Stage, in situ reporter) PMID:22512337
- ins-1 (Insulin-like peptide INSL5): (Nematoda Life Stage, in situ reporter) PMID:17079685
